GO term: mitochondrial protein catabolic process
Species: Rattus norvegicus
Database: Gene Ontology annotations
Description: The chemical reactions and pathways resulting in the breakdown of a mitochondrial protein. This process is necessary to maintain the healthy state of mitochondria and is thought to occur via the induction of an intramitochondrial lysosome-like organelle that acts to eliminate the damaged oxidised mitochondrial proteins without destroying the mitochondrial structure.
Identifier: GO:0035694
Synonyms: catabolism of mitochondrial protein; degradation of damaged mitochondrial protein
Parent terms: is a protein catabolic process; part of mitochondrion organization
Aspect: biological process
Evidence codes: IBA biological aspect of ancestor; IEA electronic annotation; ISO sequence orthology; ISS sequence or structural similarity

Genes annotated directly (8):
- Afg1l (AFG1 like ATPase): involved in, ISO
- Bnip3 (BCL2 interacting protein 3): involved in, IEA; ISO
- Bnip3l (BCL2 interacting protein 3 like): involved in, IEA; ISO
- Lonp1 (lon peptidase 1, mitochondrial): involved in, IEA; ISO
- Pisd (phosphatidylserine decarboxylase): involved in, ISS; ISO
- Proca1 (protein interacting with cyclin A1): involved in, ISS
- Spata18 (spermatogenesis associated 18): involved in, IEA; ISS; IBA; ISO
- Yme1l1 (YME1-like 1 ATPase): involved in, ISO
